Organism: Homo sapiens
Source: Human Protein Atlas

Genes (172):
CFAP263, ATXN1L, SETD6, PLA2G15, SLC7A6, MVD, TXNL4B, CMTM3, MLYCD, GINS3, COTL1, SLC38A7, CNOT1, APRT, GLG1, MTSS2, SLC12A4, ZC3H18, ENSG00000260643, CBFB, GAN, ORC6, VAC14, CTU2, FANCA,
ENSG00000260537, NUP93, SF3B3, VPS9D1, HEATR3, CMTM4, OGFOD1, ATP6V0D1, DNAJA2, KLHDC4, CMTM1, TERF2, COG4, DUS2, FBXL8, DERPC, CMIP, ENSG00000261717, TANGO6, CHTF8, ACD, CCDC102A, ATMIN, CENPN, IST1,
CNEP1R1, KLHL36, GABARAPL2, CMTR2, CDT1, WDR59, DHX38, ADAT1, RSPRY1, RANBP10, USB1, TK2, DDX19B, CFAP20, RFWD3, CHMP1A, CTCF, TMEM231, ZDHHC7, KARS1, DYNC1LI2, RIPOR1, NAE1, CHD9, C16orf95,
PSME3IP1, PSMD7, DRC4, TMEM208, EMC8, TRADD, ENKD1, NPIPB15, CSNK2A2, CIAO2B, MATCAP1, CKLF, POLR2C, AP1G1, FCSK, KATNB1, BCAR1, PHKB, GFOD2, SIAH1, PARD6A, COQ9, UTP4, SPG7, NUTF2,
CIAPIN1, NIP7, C16orf46, PHLPP2, GINS2, BBS2, TAF1C, ZNF821, ZFP90, USP10, PIEZO1, CENPT, CKLF-CMTM1, EDC4, ENSG00000272617, MPHOSPH6, PSKH1, CFDP1, ENSG00000260914, NFATC3, CDK10, DHODH, E2F4, MTHFSD, SHCBP1,
TRAPPC2L, RBL2, TERF2IP, GOT2, TCF25, PHAF1, PDF, NOB1, NUDT21, FTO, VPS4A, CMC2, COG8, SPATA33, ITFG1, PRMT7, MBTPS1, ZNF276, RPGRIP1L, SNTB2, CYB5B, BANP, TENT4B, THAP11, TMEM170A,
HSBP1, ANKRD11, ZNF778, ZNF319, ZFP1, GCSH, FAM86B2, WWP2, LONP2, MON1B, COX4I1, ZNF23, FBXO31, DDX19A, DDX28, PDP2, ZCCHC14, SLC7A6OS, FHOD1, ARL2BP, HDIP1, EXOSC6

Gene class: Cell line expression cluster 68: Non-specific - Cell cycle regulation
